Organism: Gallus gallus
Source: Gene Ontology annotations
Aspect: biological process
Evidence codes: IBA biological aspect of ancestor; IEA electronic annotation; ISS sequence or structural similarity

Genes annotated directly (5):
- LMOD3 (leiomodin 3): involved in, IEA
- MYOD1 (myogenic differentiation 1): involved in, IBA
- MYF5 (myogenic factor 5): involved in, IBA
- MYOG (myogenin): involved in, IBA; IEA; ISS
- MYF6 (myogenic factor 6): involved in, IBA

GO term: positive regulation of skeletal muscle fiber development
Any process that activates, maintains or increases the rate of skeletal muscle fiber development. Muscle fibers are formed by the maturation of myotubes. They can be classed as slow, intermediate/fast or fast.
Identifier: GO:0048743
Synonyms: positive regulation of skeletal muscle fibre development; positive regulation of skeletal myofiber development; positive regulation of skeletal myofibre development; up regulation of skeletal muscle fiber development; up-regulation of skeletal muscle fiber development; upregulation of skeletal muscle fiber development
Parent terms: is a positive regulation of cell development; is a positive regulation of skeletal muscle tissue development; is a regulation of skeletal muscle fiber development; is a positive regulation of striated muscle cell differentiation
Regulates: positively regulates skeletal muscle fiber development
